Organism: Homo sapiens
Source: miEAA, miRWalk GO mature

microRNAs (3):
hsa-miR-122-5p, hsa-miR-124-3p, hsa-miR-26b-5p

microRNA set: GO0060080 regulation of inhibitory postsynaptic membrane potential
